Regulator: BRDT (bromodomain testis associated)
Species: Homo sapiens
Database: RegNetwork

Targets (1):
- H4C14 (H4 clustered histone 14)
